Disease: Autosomal dominant retinitis pigmentosa
Species: Homo sapiens
Database: DisGeNET, all sources
UMLS: C0339525
Class: Congenital Abnormality

Score 0.1 to 0.3 (11):
- IMPDH1 (inosine monophosphate dehydrogenase 1)
- NRL (neural retina leucine zipper)
- PRPH (peripherin)
- PRPH2 (peripherin 2)
- RHO (rhodopsin)
- RP1 (RP1 axonemal microtubule associated)
- TST (thiosulfate sulfurtransferase)
- PRPF3 (pre-mRNA processing factor 3)
- PRPF8 (pre-mRNA processing factor 8)
- SNRNP200 (small nuclear ribonucleoprotein U5 subunit 200)
- PRPF31 (pre-mRNA processing factor 31)

Score below 0.1, mostly text-mined (74):
- NR2E3 (nuclear receptor subfamily 2 group E member 3)
- TOPORS (TOP1 binding arginine/serine rich protein, E3 ubiquitin ligase)
- PLIN2 (perilipin 2)
- SLU7 (spliceosome associated SLU7)
- FSCN2 (fascin actin-bundling protein 2, retinal)
- KLHL7 (kelch like family member 7)
- CA4 (carbonic anhydrase 4)
- REG3A (regenerating family member 3 alpha)
- RP9 (RP9 pre-mRNA splicing factor)
- PDAP1 (PDGFA associated protein 1)
- LPIN1 (lipin 1)
- METTL9 (methyltransferase 9, His-X-His N1(pi)-histidine)
- CRX (cone-rod homeobox)
- HK1 (hexokinase 1)
- PIM1 (Pim-1 proto-oncogene, serine/threonine kinase)
- ROM1 (retinal outer segment membrane protein 1)
- RPGR (retinitis pigmentosa GTPase regulator)
- RPE65 (retinoid isomerohydrolase RPE65)
- LONP1 (lon peptidase 1, mitochondrial)
- PRPF6 (pre-mRNA processing factor 6)
- RDH12 (retinol dehydrogenase 12)
- ADRA1A (adrenoceptor alpha 1A)
- ADRA2B (adrenoceptor alpha 2B)
- AMY2A (amylase alpha 2A)
- AMY2B (amylase alpha 2B)
- APOE (apolipoprotein E)
- BRS3 (bombesin receptor subtype 3)
- GUCY2D (guanylate cyclase 2D, retinal)
- CDK5 (cyclin dependent kinase 5)
- CHM (CHM Rab escort protein)
- EDNRA (endothelin receptor type A)
- EPO (erythropoietin)
- ESRRB (estrogen related receptor beta)
- GNB1 (G protein subunit beta 1)
- GPR42 (G protein-coupled receptor 42)
- HSP90AA1 (heat shock protein 90 alpha family class A member 1)
- INS (insulin)
- MAP3K1 (mitogen-activated protein kinase kinase kinase 1)
- SNU13 (small nuclear ribonucleoprotein 13)
- PDE6G (phosphodiesterase 6G)
- PDE6B (phosphodiesterase 6B)
- PGK1 (phosphoglycerate kinase 1)
- PGK1P1 (phosphoglycerate kinase 1 pseudogene 1)
- PKN1 (protein kinase N1)
- RP2 (RP2 activator of ARL3 GTPase)
- RP24 (retinitis pigmentosa 24 (X-linked recessive))
- SAG (S-antigen visual arrestin)
- SRSF2 (serine and arginine rich splicing factor 2)
- SPP2 (secreted phosphoprotein 2)
- SSTR4 (somatostatin receptor 4)
- STATH (statherin)
- TIMP2 (TIMP metallopeptidase inhibitor 2)
- TPM3 (tropomyosin 3)
- ULK1 (unc-51 like autophagy activating kinase 1)
- CUL3 (cullin 3)
- PRPF4 (pre-mRNA splicing tri-snRNP complex factor PRPF4)
- DGKI (diacylglycerol kinase iota)
- LPAR2 (lysophosphatidic acid receptor 2)
- CXCR6 (C-X-C motif chemokine receptor 6)
- COPS5 (COP9 signalosome subunit 5)
- SEC63 (SEC63 protein translocation regulator)
- PMPCA (peptidase, mitochondrial processing subunit alpha)
- AIPL1 (AIP like 1 HSP90 co-chaperone)
- AAR2 (AAR2 splicing factor)
- ADIPOR1 (adiponectin receptor 1)
- ACKR3 (atypical chemokine receptor 3)
- LSM2 (LSM2 homolog, U6 small nuclear RNA and mRNA degradation associated)
- SEMA4A (semaphorin 4A)
- RP1L1 (RP1 like 1)
- OPN4 (opsin 4)
- COL6A6 (collagen type VI alpha 6 chain)
- GUCY2EP (guanylate cyclase 2E, pseudogene)
- LINC01194 (long independently transcribed non-coding RNA 1194)
- RP9P (RP9 pseudogene)
